Compounds and their targets, Probes & Drugs
Organism: Homo sapiens

PD190651: SCN9A (biochemical pActivity 6.0)
PD190652: SCN9A (biochemical pActivity 6.0)
PD190653: SCN9A (biochemical pActivity 6.0)
PD190654: SCN9A (biochemical pActivity 6.0)
PD190755: SCN9A (biochemical pActivity 6.0)
PD190756: SCN9A (biochemical pActivity 6.0)
PD190758: SCN9A (biochemical pActivity 6.0)
PD190762: SCN9A (biochemical pActivity 6.0)
PD190763: SCN9A (biochemical pActivity 6.0)
PD190783: SCN9A (biochemical pActivity 6.0)
PD190896: SCN9A (biochemical pActivity 6.0)
PD190897: SCN9A (biochemical pActivity 6.0)
PD190902: SCN9A (biochemical pActivity 6.0)
PD190903: SCN9A (biochemical pActivity 6.0)
PD190904: SCN9A (biochemical pActivity 6.0)
PD190906: SCN9A (biochemical pActivity 6.0)
PD191033: SCN9A (biochemical pActivity 6.0)
PD191034: SCN9A (biochemical pActivity 6.0)
PD191035: SCN9A (biochemical pActivity 6.0)
PD191036: SCN9A (biochemical pActivity 6.0)
PD191037: SCN9A (biochemical pActivity 6.0)
PD191040: SCN9A (biochemical pActivity 6.0)
PD191041: SCN9A (biochemical pActivity 6.0)
PD191042: SCN9A (biochemical pActivity 6.0)
PD191043: SCN9A (biochemical pActivity 6.0)
PD191044: SCN9A (biochemical pActivity 6.0)
PD191167: SCN9A (biochemical pActivity 6.0)
PD191168: SCN9A (biochemical pActivity 6.0)
PD191169: SCN9A (biochemical pActivity 6.0)
PD191170: SCN9A (biochemical pActivity 6.0)
PD191171: SCN9A (biochemical pActivity 6.0)
PD191286: SCN9A (biochemical pActivity 6.0)
PD191287: SCN9A (biochemical pActivity 6.0)
PD191288: SCN9A (biochemical pActivity 6.0)
PD191289: SCN9A (biochemical pActivity 6.0)
PD191290: SCN9A (biochemical pActivity 6.0)
PD191390: SCN9A (biochemical pActivity 6.0)
PD191391: SCN9A (biochemical pActivity 6.0)
PD191392: SCN9A (biochemical pActivity 6.0)
PD191393: SCN9A (biochemical pActivity 6.0)
